# FOXRED1

Organism: Homo sapiens
Source: miEAA, NPInter mature

microRNAs (7):
- hsa-miR-138-2-3p
- hsa-miR-199a-5p
- hsa-miR-199b-5p
- hsa-miR-3129-5p
- hsa-miR-324-3p
- hsa-miR-431-5p
- hsa-miR-4458
